Gene set: positive regulation of hormone secretion
Species: Homo sapiens
Database: Harmonizome dataset GO Biological Process Annotations 2023
Description: Any process that activates or increases the frequency, rate or extent of the regulated release of a hormone from a cell. (Gene Ontology, GO_0046887)
Link: http://amigo.geneontology.org/amigo/term/GO_0046887
Set type: biological process
Association: gene-biological process associations from curated gene annotations
Measurement: association by literature curation

Genes (20):
SOX11, EDN1, RASL10B, FGB, HCAR2, EDN3, HFE, PLA2G3, VAMP8, NMB, ILDR1, TFR2, FGA, PPARG, FGG, GRP, SNX4, C1QTNF3, INS, VAMP7
